Transcription factor: TFCP2 (transcription factor CP2)
Species: Homo sapiens
Database: ChEA3 tissue library, adipose
Content: genes co-expressed with the factor in samples of this tissue

Co-expressed genes (300):
EIF5B TSLIG3B RBM17 PABIR2 RNF20 CRYZL1 DYNC2LI1 USP4 CCDC28A DNAJA4 FAXDC2 TRA2A CDC16 HNRNPH3 TAF15 MBD2 FNBP4 FRA10AC1 SGCB MT-ND4 CALCOCO2 DDX42 UPF3A BCL2L2 USP48
RP11-568K15.1 ECM2 YWHAB ZNF767P MT-CYB SLC7A6OS ZNF182 SEC62 ZBTB14 STX16 SEC63 PTPN18 ZRSR2 WBP4 CCDC191 MT-CO1 NPY5R IRAK4 LUC7L3 N4BP2L1 ENPP4 UBA5 ZNF204P PITPNB LSM14A
AHCYL1 LPAR6 NUB1 HNRNPUL2 POLI CYYR1 AIF1L WAC CRYGS SRSF11 PTPN12 PRPF3 CSDE1 MYZAP ANKRD29 MT-ND1 PHF10 UPF3B RABL3 HDHD2 ZNF212 C1orf115 HEPN1 PNISR CASC3
CRIPAK MTUS1 PEA15 CPSF7 TAB2 EZH1 CLDND1 SLAIN2 DYNC1LI2 ZNF662 DCAF5 HNMT PNN HPS4 PALMD CBX7 AGO4 OSBPL1A CIRSR BCAP29 RPIA TMEM220 NDRG2 AIDA SETD6
POU6F1 ZRANB2 GPC3 DMTF1 PSME3IP1 ALG13 MYCT1 MT-ND2 SSB ADGRL4 FMO4 KIAA1143 ZMAT1 NEK3 PPWD1 EFCAB14 ARHGDIB GOLGA8J VTI1B LDB2 EPB41L2 TMEM168 ZC3H7A KHDRBS1 ARHGAP42
SLC25A27 JAZF1 GIMAP8 VPS26A RALB PGRMC2 UBXN4 ARPIN MARK1 IGIP CEP95 CCDC82 PCMTD2 AKAP7 SMARCE1 TIA1 CHRDL1 DSG2 TNFSF10 FEZ2 ITM2A FLI1 ZNF25 SNX1 ALDH2
CAT ARGLU1 MSRB3 PRPF38B HLA-DMB GSAP CRTAP SYPL1 CHURC1 SETD3 RFXAP H2AZ2 EIF4E3 HNRNPDL GYG2 ANAPC4 TMEM50B C6orf141 CTNNBL1 RP11-693N9.2 CDV3 STAT5B GNB1 GIMAP5 MAOB
SAP30L RUFY1 CWC22 CD46 ZNF700 U2SURP TGFBR2 NIPSNAP3B ZNF326 DPY19L2 CTSO TPRG1L RAB5A DHDDS PLSCR4 SUN1 KLHDC1 POLR3GL TSPAN12 TM4SF18 PJVK ADAM22 MSL3 FUS GNAI1
REEP5 PPP1R3E CARD8 RNPC3 AC069282.6 APOL3 CPSF6 CWC25 FYRD1 ITGB1BP1 BHMT2 LRRCC1 RPA1 MBIP DCK EMCN LAS1L MT-ND6 CIRBP TNPO2 CAP2 PTPRA HHEX ANP32B CDRT4
CEBPG PYROXD1 UACA FCHSD2 DDX1 KAT2B PARM1 SEC31B RHOJ DDHD2 FOXO4 GOLGA6L5P YTHDC1 ETS1 CD300LG SELENOP CREBL2 AP000445.1 MEOX2 ZNF706 GOLGA8N ZDHHC17 NEK9 LVRN EPHX2
SF3B2 C22orf46P EBF3 ANP32E MORF4L1 FAM107B CDKN1B CALM1 VPS29 TBC1D15 SLU7 A2M VIP DNAAF11 GIMAP4 LIMCH1 NTRK2 GIMAP6 BTN2A1 METTL4 RASSF3 DMAP1 RNF146 STX7 RP11-311P8.2
PPP3CB PCNP TMEM254 KCTD10 UGP2 RBM26 ADGRF5 JAM2 PPP2CB RWDD3 DTNBP1 NUP85 BANK1 THOC1 ZNF251 OGA SLC44A2 SPCS2 GIMAP7 PARP2 KMT5B OPTN MT-ND5 DIPK2B HTATSF1
